Organism: Homo sapiens
Source: miEAA, NPInter mature

microRNAs (12):
hsa-miR-10a-3p, hsa-miR-146b-5p, hsa-miR-147b-3p, hsa-miR-185-3p, hsa-miR-30b-3p, hsa-miR-30d-3p, hsa-miR-30e-3p, hsa-miR-342-3p, hsa-miR-379-3p, hsa-miR-4306, hsa-miR-4644, hsa-miR-7153-5p

microRNA set: NONHSAG025197
